GO term: phosphoenolpyruvate carboxykinase activity
Species: Mus musculus
Database: Gene Ontology annotations
Description: Catalysis of the reaction: phosphate + oxaloacetate = phosphoenolpyruvate + CO2 + other reaction products.
Identifier: GO:0004611
Parent terms: is a carboxy-lyase activity
Child terms with annotated genes: phosphoenolpyruvate carboxykinase (GTP) activity (2)
Aspect: molecular function
Evidence codes: IEA electronic annotation; IMP mutant phenotype; ISO sequence orthology

Genes annotated directly (2):
- Pck1 (phosphoenolpyruvate carboxykinase 1, cytosolic): enables, IMP PMID:11792850; IEA; ISO
- Pck2 (phosphoenolpyruvate carboxykinase 2 (mitochondrial)): enables, IEA; ISO
